Adenosylhomocysteinase (AHCY)
Therapeutic Target Database, literature-reported target

Gene: AHCY
Synonyms: SAHH; SAH hydrolase; S-adenosyl-L-homocysteine hydrolase
Class: Ether bond hydrolase
EC number: EC 3.3.1.1
Function: Adenosylhomocysteine is a competitive inhibitor of S-adenosyl-L-methionine-dependent methyl transferase reactions; therefore adenosylhomocysteinase may play a key role in the control of methylations via regulation of the intracellular concentration of adenosylhomocysteine.

Drugs by highest clinical status
Terminated: ARISTEROMYCIN (inhibitor)
Investigative: 5'-deoxy-5'-ureidoadenosine (inhibitor); 5(E)-(5'-Deoxyadenosin-5'-ylidene)pentanoic acid (inhibitor); 5-methylenearisteromycin (inhibitor); NORARISTEROMYCIN (inhibitor); D-Eritadenine (inhibitor); 5'-S-ethyl-5'-thioadenosine (inhibitor); FLUORO-NEPLANOCIN A (inhibitor); 4(Z)-(5'-Deoxyadenosin-5'-ylidene)butanoic acid (inhibitor); 3'-Oxo-Adenosine (inhibitor); DZNep (inhibitor); Neplanocin A (inhibitor); 2-Propanol, Isopropanol (inhibitor); Nicotinamide-Adenine-Dinucleotide (inhibitor)
